Gene set: abnormal left renal vein morphology
Species: Mus musculus (genes given as human orthologs)
Database: Harmonizome dataset MPO Gene-Phenotype Associations
Description: any structural anomaly of the longer of the two renal veins that receives blood from the left kidney; the left renal vein usually receives the left inferior phrenic vein, the left suprarenal vein, the left gonadal vein (left testicular vein in males, left ovarian vein in females) and the left second lumbar vein whereas these veins on the right side drain directly into the inferior vena cava (Mammalian Phenotype Ontology, MP_0011327)
Link: http://www.informatics.jax.org/searches/Phat.cgi?id=MP:0011327
Set type: phenotype
Association: gene-phenotype associations from phenotyping studies of knockout mice
Measurement: association by various assays depending on phenotype

Genes (1):
- LEFTY1 (left-right determination factor 1)
